PRC1 complex (GO:0035102)
Drosophila melanogaster, FlyEnrichr library GO Cellular Component 2018

Set type: genes annotated to a Gene Ontology cellular component

Genes (10):
Su(z)2 ph-p corto z Scm Psc Pc l(3)73Ah ph-d Sce
